# inositol trisphosphate kinase activity

Organism: Candida tropicalis MYA-3404
Source: Gene Ontology annotations
Aspect: molecular function
Evidence codes: IEA electronic annotation

Catalysis of the reaction: inositol trisphosphate + ATP = inositol tetrakisphosphate + ADP + H+.

Genes annotated directly (1):
- IPK2 (inositol polyphosphate multikinase): enables, IEA

Further genes annotated to more specific terms (1):
KCS1

Identifier: GO:0051766
Parent terms: is a phosphotransferase activity, alcohol group as acceptor; is a inositol phosphate kinase activity
Child terms with annotated genes: inositol-1,4,5-trisphosphate 3-kinase activity (2)
